# negative regulation of error-prone translesion synthesis

Organism: Candida parapsilosis CDC317
Source: Gene Ontology annotations
Aspect: biological process
Evidence codes: IEA electronic annotation

Any process that stops, prevents or reduces the frequency, rate or extent of error-prone translesion synthesis.

Genes annotated directly (1):
- CPAR2_407450 (ubiquitin-specific protease): acts upstream of or within, IEA

Identifier: GO:1904332
Synonyms: down regulation of error-prone translesion synthesis; down regulation of mutagenic PRR; down-regulation of error-prone translesion synthesis; down-regulation of mutagenic PRR; downregulation of error-prone translesion synthesis; downregulation of mutagenic PRR
Parent terms: is a negative regulation of response to stimulus; is a regulation of error-prone translesion synthesis; is a negative regulation of DNA biosynthetic process
Regulates: negatively regulates error-prone translesion synthesis
